Disease: Chronic interstitial nephritis
Species: Homo sapiens
Database: DisGeNET, all sources
UMLS: C0238304
Class: Disease or Syndrome

Score 0.1 to 0.3 (2):
INVS, WDR19

Score below 0.1, mostly text-mined (16):
- MS4A1 (membrane spanning 4-domains A1)
- CCR6 (C-C motif chemokine receptor 6)
- CST3 (cystatin C)
- CTNNB1 (catenin beta 1)
- CD55 (CD55 molecule (Cromer blood group))
- DVL1 (dishevelled segment polarity protein 1)
- NAGLU (N-acetyl-alpha-glucosaminidase)
- NFE2L2 (NFE2 like bZIP transcription factor 2)
- SCN7A (sodium voltage-gated channel alpha subunit 7)
- HNF1B (HNF1 homeobox B)
- TGFB1 (transforming growth factor beta 1)
- UMOD (uromodulin)
- RAPGEF5 (Rap guanine nucleotide exchange factor 5)
- MMD (monocyte to macrophage differentiation associated)
- NBAS (NBAS subunit of NRZ tethering complex)
- KRT20 (keratin 20)
